Organism: Homo sapiens
Source: CellMarker 2.0
Tissue: Cortex
Condition: normal

Marker genes (3):
- CLDN5 (claudin 5): experiment (PMID 33106496)
- SLC1A2 (solute carrier family 1 member 2): experiment (PMID 33106496)
- MBP (myelin basic protein): experiment (PMID 33106496)

Cell type: Glial cell, Cortex
Cell Ontology: CL:0000125
Papers: A multiresolution framework to characterize single-cell state landscapes. Nature communications 2020 (PMID 33106496)
